# Afrormosin

Organism: Homo sapiens
Source: DSigDB
Evidence: PubChem bioassay activity

Targets (4):
- CASP3 (caspase 3)
- KLK7 (kallikrein related peptidase 7): EC50 8.998 uM
- SENP7 (SUMO specific peptidase 7)
- SENP8 (SUMO peptidase family member, NEDD8 specific)
